Organism: Homo sapiens
Source: Gene Ontology annotations
Aspect: cellular component
Evidence codes: IBA biological aspect of ancestor; IDA direct assay; IEA electronic annotation; ISS sequence or structural similarity; NAS non-traceable author statement

Genes annotated directly (7):
- LSM10 (LSM10, U7 small nuclear RNA associated): part of, IDA PMID:11574479; NAS PMID:15526162
- LSM11 (LSM11, U7 small nuclear RNA associated): part of, IDA PMID:11574479; NAS PMID:15526162; ISS; IBA; 1 more
- SNRPB (small nuclear ribonucleoprotein polypeptides B and B1): part of, IDA PMID:11574479; NAS PMID:15526162
- SNRPD3 (small nuclear ribonucleoprotein D3 polypeptide): part of, IDA PMID:11574479; NAS PMID:15526162
- SNRPE (small nuclear ribonucleoprotein polypeptide E): part of, IDA PMID:11574479; NAS PMID:15526162
- SNRPF (small nuclear ribonucleoprotein polypeptide F): part of, IDA PMID:11574479; NAS PMID:15526162
- SNRPG (small nuclear ribonucleoprotein polypeptide G): part of, IDA PMID:11574479; NAS PMID:15526162

GO term: U7 snRNP
A ribonucleoprotein complex that contains the U7 snRNA and is required for the 3'-end processing of replication-dependent histone pre-mRNAs.
Identifier: GO:0005683
Synonyms: snRNP U7
Parent terms: is a small nuclear ribonucleoprotein complex
